# D-Val-L-boroPro

Organism: Homo sapiens
Source: Probes & Drugs

Targets (4):
- PREP (prolyl endopeptidase): biochemical pActivity 4.21
- DPP7 (dipeptidyl peptidase 7): biochemical pActivity 7.55
- DPP4 (dipeptidyl peptidase 4): biochemical pActivity 7.58
- FAP (fibroblast activation protein alpha): biochemical pActivity 7.96
